Structure: pronephric duct opening
Species: Danio rerio
Database: Alliance of Genome Resources curated wild-type expression
Description: The juncture where the pronephric ducts empty into the cloaca.
Identifier: ZFA:0001055
Synonyms: pronephric duct openings
Parent terms: is a anatomical entity; is a anatomical space; part of pronephric duct; part of cloacal chamber
Aspect: zebrafish anatomy

Genes expressed here (24):
- bmper (BMP binding endothelial regulator): (Pharyngula:Prim-5, RNA in situ)
- cd63 (CD63 molecule): (Pharyngula:Prim-5, RNA in situ); (Segmentation:20-25 somites, RNA in situ)
- cfl1 (cofilin 1): (Larval:Protruding-mouth, RNA in situ)
- cldn3c (claudin 3c): (Pharyngula:Prim-25, RNA in situ); (Segmentation:20-25 somites, RNA in situ); 2 more
- cldne (claudin e): (Segmentation:20-25 somites, RNA in situ)
- col27a1a (collagen, type XXVII, alpha 1a): (Hatching:Long-pec, RNA in situ) PMID:20335443
- ctps1a (CTP synthase 1a): (Larval:Days 7-13, immunohistochemistry) PMID:34129847
- emx1 (empty spiracles homeobox 1): (Segmentation:20-25 somites, RNA in situ) PMID:16525940
- foxj1a (forkhead box J1a): (Segmentation:20-25 somites, RNA in situ)
- glulb (glutamate-ammonia ligase (glutamine synthase) b): (Pharyngula:Prim-5, RNA in situ); (Segmentation:20-25 somites, RNA in situ)
- id:ibd1152 (id:ibd1152): (Pharyngula:Prim-5, RNA in situ)
- id:ibd5045 (id:ibd5045): (Pharyngula:Prim-5, RNA in situ)
- id:ibd5098 (id:ibd5098): (Pharyngula:Prim-5, RNA in situ)
- itgb1b.1 (integrin, beta 1b.1): (Segmentation:26+ somites, RNA in situ) PMID:25305346
- khdrbs1a (KH RNA binding domain containing, signal transduction associated 1a): (Hatching:Long-pec, RNA in situ)
- kif17 (kinesin family member 17): (Pharyngula:Prim-15, RNA in situ) PMID:18304522
- lama1 (laminin subunit alpha 1): (Pharyngula:Prim-5, RNA in situ) PMID:27856309
- litaf (lipopolysaccharide induced TNF factor): (Segmentation:20-25 somites, RNA in situ); (Pharyngula:Prim-5, RNA in situ)
- myh9a (myosin, heavy chain 9a, non-muscle): (Pharyngula:Prim-25, RNA in situ) PMID:23665442; (Hatching:Long-pec, RNA in situ) PMID:23665442
- rp2 (RP2 activator of ARL3 GTPase): (Pharyngula:Prim-5, RNA in situ) PMID:26134862
- rps6ka3a (ribosomal protein S6 kinase A3a): (Pharyngula:Prim-5, RNA in situ)
- s100v2 (S100 calcium binding protein V2): (Segmentation:20-25 somites, RNA in situ)
- wu:fc23b05 (wu:fc23b05): (Larval:Day 5, RNA in situ); (Hatching:Long-pec, RNA in situ); 1 more
- wu:fq20e08: (Segmentation:20-25 somites, RNA in situ)
